Phenotype: chemical compound accumulation: increased (amino acid)
Species: Saccharomyces cerevisiae S288C
Database: Saccharomyces Genome Database phenotype annotations
Parent terms: is a chemical compound accumulation: increased

Genes whose perturbation gives this phenotype (2):
- PUT1 (proline dehydrogenase): null, classical genetics, increased levels of Asp, Ile, Val, Leu, Arg and Thr during log phase growth PMID:31646149
- PRO1 (glutamate 5-kinase): activation, classical genetics, increased levels of Asp, Ile, Val, Leu, Arg and Thr during log phase growth PMID:31646149
